Organism: Homo sapiens
Source: MSigDB 2026.2.Hs, GO molecular function

Members (8):
- BNIP3 (BCL2 interacting protein 3)
- PDZD8 (PDZ domain containing 8)
- RETREG1 (reticulophagy regulator 1)
- RETREG2 (reticulophagy regulator family member 2)
- RETREG3 (reticulophagy regulator family member 3)
- SELENON (selenoprotein N)
- VAPA (VAMP associated protein A)
- ZFYVE27 (zinc finger FYVE-type containing 27)

Set: GOMF_ENDOPLASMIC_RETICULUM_ORGANELLE_MEMBRANE_TETHER_ACTIVITY
endoplasmic reticulum-organelle membrane tether activity
Exact source: GO:0170009
